sarcoplasmic reticulum membrane
Bos taurus, Gene Ontology annotations

The lipid bilayer surrounding the sarcoplasmic reticulum.

Identifier: GO:0033017
Parent terms: is a endoplasmic reticulum membrane; is a bounding membrane of organelle; part of sarcoplasmic reticulum
Child terms with annotated genes: junctional sarcoplasmic reticulum membrane (1); ryanodine receptor complex (3); phospholamban complex (1)
Aspect: cellular component
Evidence codes: EXP inferred from experiment; IBA biological aspect of ancestor; IEA electronic annotation; ISA sequence alignment; ISS sequence or structural similarity

Genes annotated directly (13):
- TMEM38B (transmembrane protein 38B): is active in, IBA
- FKBP1A (FKBP prolyl isomerase 1A): is active in, IBA | located in, ISS; IEA; ISA PMID:11341768
- TMEM38A (transmembrane protein 38A): is active in, IBA; IEA | located in, ISS; IEA
- RYR2 (ryanodine receptor 2): is active in, IBA | located in, IEA
- FKBP1B (FKBP prolyl isomerase 1B): is active in, IBA | located in, ISA PMID:12508222
- ATP2A1 (ATPase sarcoplasmic/endoplasmic reticulum Ca2+ transporting 1): located in, EXP PMID:22387132; ISS; IEA
- RYR1 (ryanodine receptor 1): is active in, IBA | located in, IEA
- SLC30A7 (solute carrier family 30 member 7): located in, ISS
- LOC112445968 (peptidyl-prolyl cis-trans isomerase FKBP1A-like): is active in, IBA
- DHRS7C (dehydrogenase/reductase 7C): located in, ISS; IEA
- REEP5 (receptor accessory protein 5): located in, IEA; ISS
- STIM1 (stromal interaction molecule 1): located in, ISS
- PLN (phospholamban): located in, ISS; IEA

Genes annotated directly: located in, IEA (14):
- BBS5 (Bardet-Biedl syndrome 5)
- CAMK2A (calcium/calmodulin dependent protein kinase II alpha)
- ATP2A3 (ATPase sarcoplasmic/endoplasmic reticulum Ca2+ transporting 3)
- CAMK2D (calcium/calmodulin dependent protein kinase II delta)
- ATP2A2 (ATPase sarcoplasmic/endoplasmic reticulum Ca2+ transporting 2)
- ITPR2 (inositol 1,4,5-trisphosphate receptor type 2)
- SRL (sarcalumenin)
- NOS1 (nitric oxide synthase 1)
- SYNE2 (spectrin repeat containing nuclear envelope protein 2)
- CAMK2B (calcium/calmodulin dependent protein kinase II beta)
- JSRP1 (junctional sarcoplasmic reticulum protein 1)
- CAMK2G (calcium/calmodulin dependent protein kinase II gamma)
- TRDN (triadin)
- RYR3 (ryanodine receptor 3)

Further genes annotated to more specific terms (1):
- JPH1 (junctophilin 1)
